# inner mitochondrial membrane protein complex

Organism: Bos taurus
Source: Gene Ontology annotations
Aspect: cellular component
Evidence codes: IBA biological aspect of ancestor; IEA electronic annotation; ISS sequence or structural similarity

Any protein complex that is part of the inner mitochondrial membrane.

Genes annotated directly (3):
- MPC2 (mitochondrial pyruvate carrier 2): part of, IBA; IEA
- DNAJC19 (DnaJ heat shock protein family (Hsp40) member C19): part of, ISS; IEA
- PHB2 (prohibitin 2): part of, ISS

Further genes annotated to more specific terms (39):
- AFG3L1 (AFG3 like matrix AAA peptidase subunit 1)
- AFG3L2 (AFG3 like matrix AAA peptidase subunit 2)
- APOO (apolipoprotein O)
- APOOL (apolipoprotein O like)
- CHCHD3 (coiled-coil-helix-coiled-coil-helix domain containing 3)
- CHCHD6 (coiled-coil-helix-coiled-coil-helix domain containing 6)
- DNAJC11 (DnaJ heat shock protein family (Hsp40) member C11)
- ECSIT (ECSIT signaling integrator)
- GRPEL1 (GrpE like 1, mitochondrial)
- GRPEL2 (GrpE like 2, mitochondrial)
- IMMP2L (inner mitochondrial membrane peptidase subunit 2)
- IMMT (inner membrane mitochondrial protein)
- LOC615521 (GrpE-like 2, mitochondrial-like)
- MCU (mitochondrial calcium uniporter)
- MCUB (mitochondrial calcium uniporter dominant negative subunit beta)
- MICOS10 (mitochondrial contact site and cristae organizing system subunit 10)
- MICOS13 (mitochondrial contact site and cristae organizing system subunit 13)
- MICU1 (mitochondrial calcium uptake 1)
- MICU3 (mitochondrial calcium uptake family member 3)
- NDUFAF1 (NADH:ubiquinone oxidoreductase complex assembly factor 1)
- PAM16 (presequence translocase associated motor 16)
- PDSS1 (decaprenyl diphosphate synthase subunit 1)
- PDSS2 (decaprenyl diphosphate synthase subunit 2)
- PHB1 (prohibitin 1)
- ROMO1 (reactive oxygen species modulator 1)
- SMDT1 (single-pass membrane protein with aspartate rich tail 1)
- SPG7 (SPG7 matrix AAA peptidase subunit, paraplegin)
- TIMM10 (translocase of inner mitochondrial membrane 10)
- TIMM10B (translocase of inner mitochondrial membrane 10B)
- TIMM17A (translocase of inner mitochondrial membrane 17A)
- TIMM17B (translocase of inner mitochondrial membrane 17B)
- TIMM21 (translocase of inner mitochondrial membrane 21)
- TIMM22 (translocase of inner mitochondrial membrane 22)
- TIMM23 (translocase of inner mitochondrial membrane 23)
- TIMM29 (translocase of inner mitochondrial membrane 29)
- TIMM44 (translocase of inner mitochondrial membrane 44)
- TIMM50 (translocase of inner mitochondrial membrane 50)
- TIMM9 (translocase of inner mitochondrial membrane 9)
- TMEM186 (transmembrane protein 186)

Identifier: GO:0098800
Parent terms: is a membrane protein complex; is a mitochondrial protein-containing complex; part of mitochondrial inner membrane
Child terms with annotated genes: PAM complex, Tim23 associated import motor (6); TIM23 mitochondrial import inner membrane translocase complex (12); m-AAA complex (3); heterotetrameric polyprenyl diphosphate synthase complex (2); mitochondrial prohibitin complex (2); mitochondrial inner membrane peptidase complex (1); TIM22 mitochondrial import inner membrane insertion complex (5); MICOS complex (7); MIB complex (1); mitochondrial complex I intermediate assembly complex (3); uniplex complex (5); mitochondrial pyruvate carrier complex (1)
